Organism: Homo sapiens
Source: Gene Ontology annotations
Aspect: molecular function
Evidence codes: EXP inferred from experiment; IBA biological aspect of ancestor; IDA direct assay; IEA electronic annotation; TAS traceable author statement

Genes annotated directly (3):
- PCMT1: enables, IDA PMID:3167043; EXP PMID:6469980; TAS PMID:8074695; TAS; 2 more
- PCMTD1: enables, IBA
- PCMTD2: enables, IEA; IBA

GO term: protein-L-isoaspartate (D-aspartate) O-methyltransferase activity
Catalysis of the reaction: S-adenosyl-L-methionine + protein L-beta-aspartate = S-adenosyl-L-homocysteine + protein L-beta-aspartate methyl ester.
Identifier: GO:0004719
Parent terms: is a S-adenosylmethionine-dependent methyltransferase activity; is a protein carboxyl O-methyltransferase activity
